Organism: Gallus gallus
Source: Gene Ontology annotations
Aspect: biological process
Evidence codes: IEA electronic annotation; ISS sequence or structural similarity

Genes annotated directly (4):
- TREM2 (triggering receptor expressed on myeloid cells 2): involved in, IEA
- SARM1 (sterile alpha and TIR motif containing 1): involved in, IEA
- NPPC (natriuretic peptide C): involved in, IEA
- FLRT3 (fibronectin leucine rich transmembrane protein 3): involved in, ISS

Further genes annotated to more specific terms (2):
- CSPG5 (chondroitin sulfate proteoglycan 5)
- NREP (neuronal regeneration related protein)

GO term: response to axon injury
Any process that results in a change in state or activity of a cell or an organism (in terms of movement, secretion, enzyme production, gene expression, etc.) as a result of an axon injury stimulus.
Identifier: GO:0048678
Parent terms: is a response to wounding
Child terms with annotated genes: axon regeneration (2)
